# PDLIM7

Organism: Homo sapiens
Source: Harmonizome dataset Pathway Commons Protein-Protein Interactions
Set type: interacting protein
Association: protein-protein associations from low-throughput or high-throughput protein-protein interaction data
Measurement: association by data aggregation

PDZ and LIM domain 7 (enigma). The protein encoded by this gene is representative of a family of proteins composed of conserved PDZ and LIM domains. LIM domains are proposed to function in protein-protein recognition in a variety of contexts including gene transcription and development and in cytoskeletal interaction. The LIM domains of this protein bind to protein kinases, whereas the PDZ domain binds to actin filaments. The gene product is involved in the assembly of an actin filament-associated complex essential for transmission of ret/ptc2 mitogenic signaling. The biological function is likely to be that of an adapter, with the PDZ domain localizing the LIM-binding proteins to actin filaments of both skeletal muscle and nonmuscle tissues. Alternative splicing of this gene results in multiple transcript variants. [provided by RefSeq, Jul 2008] (NCBI Entrez Gene Database, 9260)

Genes (1010):
CD59 SPRR2A ACTN4 PPP2R1A SLC25A3 SMC3 DLST PSMD3 EIF3I SF3A1 EIF2S3 DEPDC7 EIF2D ACTL6A HNRNPA2B1 DDX1 HSPB8 PCF11 ETV3 AFG2B SMC2 GDI2 PAK4 MLH1 MAP2K2
SMC1A RPL13 ERC1 ANXA8L1 CDC73 HADHB CYC1 SEC31B PSMC4 UBB HSP90B1 PDCD6IP PSTPIP2 PPP3CA NUF2 USO1 MYBBP1A DNAJB12 PCBP1 SPEN DDX47 EFTUD2 CDC25C FLNB PRKCA
RPL27 MRE11 SHOC2 GNAI2 DLD CDK1 FLNA CKS2 ARPC5 NELFCD ELAVL1 RBBP4 WDR18 HSPA6 PPM1D TRIM21 GNAS CHERP NUP37 ARAP1 SUGT1 THOC1 ADIPOR1 SNRPB2 TAF5L
CDK17 POLR3E RPLP0 DIAPH3 CCNA2 PSMC1 PSMC6 ELP1 ANXA8 TWF1 DOCK2 EIF5B DCTN1 SRP54 CFL2 COPS3 TP53BP2 ZNF165 NBN PABPN1 SLC25A4 RPL4 PFKM KPNB1 RPS27L
RUVBL2 SNRPA ANXA4 HNRNPH2 STK24 PKN2 USP10 HAUS7 PUM2 XRCC6 CAMK2D RPL19 WDR33 DRG1 AP2B1 IMPDH2 CA2 GTF3C1 RCN1 MYO6 FANCI HOXA1 RPS19 SF3A3 TAOK1
DDX5 UBA5 PRP4K PTBP2 CDC5L BAZ1A EIF3B ATM RPS13 COPA CTPS1 PRKDC SMARCE1 PTPN14 SEPTIN9 PGK1 NABP2 ARCN1 PELO SEPTIN7 EXOC4 PRKAG1 ARPC2 MYO18A ORC3
SMURF1 MORF4L2 CDC20 DNAJC13 INTS13 MORF4L1 SF3B3 RAVER1 GULP1 RBMX AP5B1 SNRPE DDX17 GFAP PPP1CA SSR1 POLR2E DYNC1H1 SSUH2 GNA14 EGFR SPTAN1 H4C6 ORC2 SMARCC1
FOXP1 RPL18 CUL1 COPS5 SHC1 DDX21 RTCB ANLN IPO9 RPS3 CLASP1 NDUFA7 AQR SNRPD1 TUBB3 NDUFS2 DCTN2 RNF17 CDK12 CCT2 CDKN2AIP SMARCAD1 RNF32-DT VPS33B ANXA7
PPP6R3 COPB1 BUB1 RPS15A OPA1 AMOT SRP9 CAND1 ITPR3 KRT7 PSMC2 TF METTL13 PATJ USP48 HLTF THRAP3 RBM15 CFL1 SRSF3 PRPF19 INTS6 CTTN GTF3C3 PPP1R12A
RPL22 RNF130 SRSF1 DGCR6 UPF1 NIBAN2 TPM1 FHL2 RPS5 SRSF11 ABCF3 WAPL CCNB1 CLP1 HBS1L PTBP1 CARD10 LUZP1 TFAM EEFSEC BRD8 SQSTM1 CKS1B FOSL1 RPS11
RBM45 BCAS2 RARS1 BCL7C TUBA3E HNRNPR BRIX1 TKT GTF3C5 RPL21 TNFAIP2 TUBGCP2 DDX42 NFIC EIF3G TRIP12 YBX3 DNM1L KIF24 HSP90AA1 PHLDB1 EIF4A2 CWC15 KDM1A GATAD2B
DYNLL1 CHD1L NACC1 GNB2 PUM1 NSUN2 CKAP4 IPO5 GTF3C4 LIMA1 LAS1L RPL24 ERCC1 RBBP5 PURA AFG2A CDKN1B RFC2 ARPC1A SF3B4 PLK1 UBE2N MTA3 MAX RBM14
UGDH CCT6A BZW2 LRRC47 KRT18 GRWD1 EEF1A1 KIF2C TP53 PCNT RBM10 CHD3 HDAC1 PRKCB THOC2 MYH10 ETF1 NCAPG MATR3 CCT4 PSMC5 AP2M1 SPTBN1 EEF2 PARP4
PARP1 DYNC1LI2 G3BP2 DDX19B DMAP1 DNAJA2 NCOR1 UBA52 AKAP8 RPL30 AFAP1 VPS33A TRAF6 TSN ADNP SMTN ARF5 NSF SKP2 DHX8 BUB1B MSH2 TCP1 PSMC3 ACTB
ESPL1 SKP1 TCF12 ROCK2 MBD3 RPS6KA4 PTBP3 SRSF7 NUDC HTRA1 GCN1 WBP2 FUS SRSF4 DSP CCNO ACTR2 CSTF3 PAK1 FNDC11 TUBGCP3 MYO1B CPNE3 XPO6 PSMD13
UBN1 CAVIN3 AURKA SPP1 SHMT2 RANGAP1 IQGAP1 UNC45A RUVBL1 CLINT1 NCAPH SMARCC2 RANBP2 CNOT3 MAD1L1 RIF1 PLEC TMOD3 TNPO1 AP3B1 DNAJB6 ZBTB7C DDX23 INTS1 CPSF7
UBE2Q1 NPM1 EPS8L2 SSBP1 EXOC1 SCAF8 SND1 ZC3HC1 CCT5 USP24 TRIP13 HNRNPF NUP155 TPM2 RALY WEE1 PAK5 GTPBP4 PAWR CCNT1 SNRNP70 MLF2 LIN7C TTK UPF2
DHX9 UBC PKMYT1 MED4 PRMT5 MACF1 PPP2R1B MAGED2 LRRFIP2 BRD2 PARVA H3C2 PALS1 CCT7 ARHGEF2 NUP93 ACTR3 EDC4 CDC27 NR2F2 MED16 NUCLEOLIN HNRNPM PPP1R9B SNW1
RPS26 NF2 RFX5 DDX46 PARD3 PRPF40A ILF2 EXOC3 MYO15B NHERF2 CPSF4 ELF2 SNX12 TUBGCP4 RAPGEF2 GOLGB1 YLPM1 HSPA5 SRRM1 GTF2I PNN RPS14 CBR1 YTHDC2 SCIN
MTA2 LRRC1 GEM RPL27A VRK1 BLM SFI1 RPS18 SENP3 FOLR1 MAP2K4 RPL8 ECT2 CPSF1 DIDO1 DPF2 DYNC1LI1 GANAB VPS51 DST QPCTL RBM4 LMNA RPL7A ILK
S100A6 EIF2S1 TMPO ANXA6 GPS2 POLR1C ANAPC4 H2AC19 MPP2 PSMD2 CDC23 ATP5MF COPS6 TRIM28 BTAF1 SEC23A CPSF2 RPL10 CCNB2 EXOSC6 MYL6 H2BC9 MAP2K7 RPL23 FERMT1
DTYMK UCHL5 MYO1C CALM1 CSE1L ANXA11 ARHGEF1 MYL12A HDAC2 KIF11 KIF4A RACGAP1 BZW1 FASN EP400 SNX2 SF3B2 SPTBN2 MLKL RING1 GSN AHNAK YBX1 HNRNPA1L2 SMARCB1
CAVIN1 PBRM1 ANAPC2 CTNND1 RNF2 NIPBL CBLB SNRPD3 SMARCD1 RBM17 SRSF2 LENG9 CBLC HNRNPD RPS9 DDX41 TUBB4B SF3B1 HSPA1B PHLDB2 STAG1 SPRR2E EPB41L3 TRUB1 RBM7
BUB3 ABLIM3 EXOC5 HIP1R MTREX UBE2I RPL3 UBL4A RFC5 USP39 ANAPC1 ACIN1 DAPK3 MYO3B KHDRBS1 NF1 DDB1 RPS20 MED12L PCBP2 RPL31 SDF2L1 SNUPN ARFIP1 CHD4
ERAL1 SRP68 RPS28 LMO7 BRD4 GEMIN6 PHGDH FSCN1 PSMD11 LUC7L2 GSTM3 TAF9 DDX6 PRDX1 CDK5 PDCD6 LRWD1 GRB2 TYMP MELK RPS23 CHCHD3 TIAL1 TLN2 SMAD1
SERPINB5 ACTR1A UBE2M PELP1 THAP1 SPRR2B BCLAF1 OXSR1 SIN3A WRNIP1 RPL23A BID NUP153 KIFBP TPX2 SEH1L TSG101 RIOK1 HNRNPU RPS3A ATAD3A GSTP1 LATS1 TUBB SHROOM3
CORO1C CHD7 SMARCA5 LGALS1 UBE2S AP1B1 GNB3 PRKD2 DBN1 ENAH VPS36 SRSF6 KNL1 TUBA4A SAFB2 SNAPC4 HNRNPA1 MYH14 NR2F6 SNRNP200 RPL26 NEXN MZT2B DDX39B NCOR2
CAPZA2 SRP19 SRP72 XRN2 AP2A1 SREK1 WDR1 MAP7 XPO5 ZMYND11 DOCK8 SMN2 HSPA1L MAGEE2 FN1 FLII TARDBP FIP1L1 DNAJB11 EXOC2 PAXIP1 STAB1 SPECC1L EIF3H RFC4
TAF15 RPS6KB2 SNRPA1 SUPV3L1 MYO1A SH2B2 CAPG ZNF638 ARFGEF2 SRRM2 SNRPD2 CHEK1 SRP14 GNB4 TUBA1B SH3BP2 HIC2 RPL18A HSPA8 U2SURP PRPF3 RCC2 KPNA1 KANSL1 CDK3
PKM CSK PKP3 AMOTL2 RFC3 DHX15 SMC4 YWHAE SF3A2 HNRNPH1 TAOK2 SFPQ DNAJA1 HSPA12A RBPJ NUDT21 TRADD PRPF8 YWHAZ EHD4 KMT2D PRKCZ CCT8 TJP1 HNRNPC
NFKB2 TRAF3 GAPDH HSPD1 NCAPD2 FANCD2 ANAPC7 WIZ EBNA1BP2 SH3BP4 MISP HIRA GMPS HSP90AB1 STAT3 SRSF10 PICALM EWSR1 ERBIN HTATSF1 RPL35A KPNA2 HDLBP PLS3 SYNCRIP
ATRX TRIM29 CCDC85C ARF4 SUMO1 PPIA ATR POLR2A EIF4G2 PRPF6 BSG HSPB1 YWHAB POLR3D TPR GSTM1 HNRNPA0 U2AF2 DIAPH1 YY1 PSMD1 TUBB1 PUF60 RPS8 MSH6
TAF12 NDUFAF3 ATP5F1A MDM2 PALM2AKAP2 CDYL EHD1 RET ZNF326 FUBP1 GNB1 PWP1 BAG3 HELLS HNRNPAB TRMT1L SNRNP40 PPP1CB PLRG1 TAB2 CAPZA1 SETX NDC80 LRRC40 RPS16
ANXA2 TUBA1C EIF2B4 API5 HNRNPA3 CPS1 GTPBP1 RPL7 CNOT1 ECSIT BRD7 ERCC6L P3H1 U2AF1 ATP5IF1 WWP2 ACTG2 CDC16 DOCK5 SART1 YWHAH ABCF1 TRAF2 RAD50 PIK3R4
KTI12 AMOTL1 COPG2 DDX3X MPRIP CAPZB LDLRAP1 RPL36 PPL VASP MRPL53 RCOR1 TUFM KIF27 ARPC4 DOCK1 CDKN1C SCRIB KIF21A TBL1XR1 PCMT1 EZR ARID1A DDX19A EIF4A1
MPDZ POLE SMARCA2 CBFB VAV2 NRG1 ACTN1 BABAM1 RUNX1 PPFIA1 NUP107 HUWE1 PABPC1 TRAP1 RBM39 MYC MYH9 ETV6 SYMPK COPB2 NONO FEN1 STAG2 NSUN5 SERPINH1
OLA1 UBQLN4 CTNNA1 POLD1 NAT10 CDK9 UACA ITPK1 SYNPO SMU1 NR2C2 EIF3L AP2S1 FHOD1 EXOC7 IGF2BP3 SUPT16H DUT FAF1 SPECC1 RAD21 NOLC1 ILF3 YEATS4 INTS12
ARGLU1 KRT17 FYTTD1 IK GTF3C2 EIF4A3 RAD18 RFX1 NELFB GEMIN4 RBMS2 ARPC3 SVIL MAP2K3 SMCHD1 IPO7 TUBG1 RBBP7 WDR5 DDX39A EHMT1 RXRB INTS3 PRCC ABLIM1
HNRNPK PARVB EXOSC10 CKAP5 CNOT12 TANC2 AURKB VIM ACTG1 SCYL2 MDN1 EPPK1 CNOT10 GSPT1 PTPN11 TLN1 CCT3 GSDME CPSF3 RAI14 RAE1 ENKD1 RPS25 RPLP2 POGZ
PSMD12 SOS1 EEF1G EIF3E LIMS1 TXN IDE ACTC1 GMFB COPG1 MARK2 TOX4 UMPS TRRAP GATAD2A MVP SEC24C AAR2 PFKP APBB1IP DNM2 STUB1 CCM2L VAV3 SRSF5
CORO1B SEC23B YAP1 KRT8 PSMF1 RPL12 INTS8 MED12 CHD8 EIF2S2

Link: http://www.ncbi.nlm.nih.gov/gene/9260
